Organism: Mus musculus
Source: Mouse Genome Informatics, Mammalian Phenotype annotations of single-gene genotypes

Genes whose perturbation gives this phenotype (4):
- Cdo1 (cysteine dioxygenase 1, cytosolic): Cdo1<tm1.1Mhst>/Cdo1<tm1.1Mhst> PMID:21693692
- Shmt1 (serine hydroxymethyltransferase 1 (soluble)): Shmt1<tm1Stov>/Shmt1<tm1Stov> PMID:18644786
- Slc38a3 (solute carrier family 38, member 3): Slc38a3<m1Ingm>/Slc38a3<m1Ingm> PMID:26490457
- Slc7a11 (solute carrier family 7 (cationic amino acid transporter, y+ system), member 11): Slc7a11<tm1Hsat>/Slc7a11<tm1Hsat> PMID:16144837

Phenotype: increased circulating cysteine level
increase in the amount per unit of blood of cysteine, a sulfur-containing amino acid that is propanoic acid with an amino group at position 2 and a sulfanyl group at position 3
Identifier: MP:0030625
Parent terms: is a increased circulating amino acid level; is a increased cysteine level; is a abnormal circulating cysteine level
